Organism: Homo sapiens
Source: miEAA, miRTarBase mature

microRNAs (19):
- hsa-miR-101-3p
- hsa-miR-144-3p
- hsa-miR-181b-5p
- hsa-miR-198
- hsa-miR-3157-5p
- hsa-miR-33a-3p
- hsa-miR-3941
- hsa-miR-409-3p
- hsa-miR-466
- hsa-miR-4672
- hsa-miR-4731-3p
- hsa-miR-4801
- hsa-miR-582-5p
- hsa-miR-615-3p
- hsa-miR-6504-3p
- hsa-miR-744-5p
- hsa-miR-92a-3p
- hsa-miR-93-3p
- hsa-miR-98-5p

microRNA set: DIDO1
